# Welts

Organism: Homo sapiens
Source: Enrichr library DisGeNET
Set type: genes associated with a disease
Resource: https://www.disgenet.org

Genes (29):
CD9, KNG1, NRSN1, PIK3CG, CHP1, SERPING1, ADD2, TPPP, FCGR3A, GZMB, CD68, MAP2, E2F1, CASP6, F12, PIK3CB, TMED2, PIK3CA, CTSD, PCNA, METAP2, ITIH4, SYN2, SST, PIK3CD,
MIR146A, CCL8, PAK1, FCGR3B
